Organism: Homo sapiens
Source: Enrichr library DGIdb Drug Targets 2024
Set type: protein targets of a drug or compound
Resource: https://dgidb.org/

Genes (11):
- AKT1 (AKT serine/threonine kinase 1)
- ALK (ALK receptor tyrosine kinase)
- BDNF (brain derived neurotrophic factor)
- MDM2 (MDM2 proto-oncogene)
- MUC16 (mucin 16, cell surface associated)
- PIK3CA (phosphatidylinositol-4,5-bisphosphate 3-kinase catalytic subunit alpha)
- PTEN (phosphatase and tensin homolog)
- TOP1 (DNA topoisomerase I)
- TOP1MT (DNA topoisomerase I mitochondrial)
- TP53 (tumor protein p53)
- TYMS (thymidylate synthetase)

Set: TOPOTECAN
